ERG (ETS transcription factor ERG)
Homo sapiens, TFLink, small-scale evidence

Targets (64):
- ADAMTS1 (ADAM metallopeptidase with thrombospondin type 1 motif 1): chromatin immunoprecipitation assay, inferred by curator [GTRD, ReMap, TRRUST]; PMID 19396168, 29087512, 29126285, 27924024
- ADRB2 (adrenoceptor beta 2): chromatin immunoprecipitation assay, inferred by curator [GTRD, IntAct_via_DoRothEA, ReMap]; PMID 29126285, 20478527, 27924024, 24234451
- ANPEP (alanyl aminopeptidase, membrane): chromatin immunoprecipitation assay, inferred by curator [GTRD, TRED]; PMID 27924024, 17202159
- AR (androgen receptor): chromatin immunoprecipitation assay, inferred by curator [GTRD, IntAct_via_DoRothEA, ReMap]; PMID 29126285, 20478527, 27924024, 24234451
- ARMC12 (armadillo repeat containing 12): chromatin immunoprecipitation assay, inferred by curator [GTRD, IntAct_via_DoRothEA, ReMap]; PMID 29126285, 20478527, 27924024, 24234451
- CD19 (CD19 molecule): chromatin immunoprecipitation assay, inferred by curator [GTRD, ReMap, TRED]; PMID 29126285, 27924024, 17202159
- CDH1 (cadherin 1): chromatin immunoprecipitation assay, inferred by curator [GTRD, IntAct_via_DoRothEA, ReMap]; PMID 29126285, 20478527, 27924024, 24234451
- CDH5 (cadherin 5): chromatin immunoprecipitation assay, inferred by curator [GTRD, ReMap, TRED, TRRUST]; PMID 29126285, 19359602, 27924024, 17202159, 29087512
- CNR1 (cannabinoid receptor 1): chromatin immunoprecipitation assay, inferred by curator [GTRD, IntAct_via_DoRothEA, ReMap]; PMID 29126285, 20478527, 27924024, 24234451
- COL11A2 (collagen type XI alpha 2 chain): chromatin immunoprecipitation assay, inferred by curator [GTRD, TRED]; PMID 27924024, 17202159
- CRISP3 (cysteine rich secretory protein 3): chromatin immunoprecipitation assay, inferred by curator [GTRD, ReMap, TRRUST]; PMID 29087512, 29126285, 27924024, 21814574
- CUX2 (cut like homeobox 2): chromatin immunoprecipitation assay, inferred by curator [GTRD, IntAct_via_DoRothEA, ReMap]; PMID 29126285, 20478527, 27924024, 24234451
- CXCL8 (C-X-C motif chemokine ligand 8): chromatin immunoprecipitation assay, inferred by curator [GTRD, ReMap, TRRUST]; PMID 29126285, 19359602, 22235125, 27924024, 29087512
- CXCR4 (C-X-C motif chemokine receptor 4): chromatin immunoprecipitation assay, inferred by curator [GTRD, ReMap, TRRUST]; PMID 19396168, 29126285, 27924024, 29087512, 23918819
- DAB2IP (DAB2 interacting protein): chromatin immunoprecipitation assay, inferred by curator [GTRD, IntAct_via_DoRothEA, ReMap]; PMID 29126285, 20478527, 27924024, 24234451
- ENG (endoglin): chromatin immunoprecipitation assay, inferred by curator [GTRD, ReMap, TRRUST]; PMID 29126285, 19359602, 22235125, 27924024, 29087512
- EPB41L3 (erythrocyte membrane protein band 4.1 like 3): chromatin immunoprecipitation assay, inferred by curator [GTRD, ReMap, TRRUST]; PMID 20860828, 29087512, 29126285, 27924024
- EPB41L4B (erythrocyte membrane protein band 4.1 like 4B): chromatin immunoprecipitation assay, inferred by curator [GTRD, ReMap, TRRUST]; PMID 20860828, 29087512, 29126285, 27924024
- ERG (ETS transcription factor ERG): chromatin immunoprecipitation assay, inferred by curator [GTRD, ReMap, TRRUST]; PMID 27924024, 29087512, 29126285, 21536859
- ESR1 (estrogen receptor 1): chromatin immunoprecipitation assay, inferred by curator [GTRD, TRED]; PMID 27924024, 17202159
- EZH2 (enhancer of zeste 2 polycomb repressive complex 2 subunit): chromatin immunoprecipitation assay, inferred by curator [GTRD, IntAct_via_DoRothEA, ReMap]; PMID 29126285, 20478527, 27924024, 24234451
- FAM174B (family with sequence similarity 174 member B): chromatin immunoprecipitation assay, inferred by curator [GTRD, IntAct_via_DoRothEA, ReMap]; PMID 29126285, 20478527, 27924024, 24234451
- FGF2 (fibroblast growth factor 2): chromatin immunoprecipitation assay, inferred by curator [GTRD, ReMap, TRRUST]; PMID 12137767, 29087512, 29126285, 27924024
- FKBP5 (FKBP prolyl isomerase 5): chromatin immunoprecipitation assay, inferred by curator [GTRD, IntAct_via_DoRothEA, ReMap]; PMID 29126285, 20478527, 24234451, 27924024, 21575865
- FLT1 (fms related receptor tyrosine kinase 1): chromatin immunoprecipitation assay, inferred by curator [GTRD, ReMap, TRED]; PMID 29126285, 27924024, 17202159
- H4C1;H4C2;H4C3;H4C4;H4C5;H4C6;H4C8;H4C9;H4C11;H4C12;H4C13;H4C14;H4C15;H4-16: chromatin immunoprecipitation assay, inferred by curator [GTRD, ReMap, TRRUST]; PMID 29087512, 29126285, 27924024, 23185447
- HDAC6 (histone deacetylase 6): chromatin immunoprecipitation assay, inferred by curator [GTRD, IntAct_via_DoRothEA, ReMap]; PMID 22117042, 29126285, 27924024, 24234451
- HMOX1 (heme oxygenase 1): chromatin immunoprecipitation assay, inferred by curator [GTRD, TRED, TRRUST]; PMID 17202159, 10022513, 29087512, 27924024
- HPGD (15-hydroxyprostaglandin dehydrogenase): chromatin immunoprecipitation assay, inferred by curator [GTRD, TRRUST]; PMID 29087512, 27924024, 21178489
- ICAM1 (intercellular adhesion molecule 1): chromatin immunoprecipitation assay, inferred by curator [GTRD, ReMap, TRRUST]; PMID 22235125, 29087512, 29126285, 27924024
- ICAM2 (intercellular adhesion molecule 2): chromatin immunoprecipitation assay, inferred by curator [GTRD, ReMap, TRED, TRRUST]; PMID 29126285, 19359602, 10574717, 27924024, 17202159, 29087512
- ILK (integrin linked kinase): chromatin immunoprecipitation assay, inferred by curator [GTRD, ReMap, TRRUST]; PMID 29087512, 29126285, 27924024, 23027626
- JUN (Jun proto-oncogene, AP-1 transcription factor subunit): chromatin immunoprecipitation assay, inferred by curator [GTRD, ReMap, TRED]; PMID 29126285, 27924024, 17202159
- KCNH2 (potassium voltage-gated channel subfamily H member 2): chromatin immunoprecipitation assay, inferred by curator [GTRD, ReMap, TRRUST]; PMID 27924024, 29087512, 29126285, 21536859
- KCNN2 (potassium calcium-activated channel subfamily N member 2): chromatin immunoprecipitation assay, inferred by curator [GTRD, TRRUST]; PMID 29087512, 27924024, 23185447
- KLK2 (kallikrein related peptidase 2): chromatin immunoprecipitation assay, inferred by curator [GTRD, IntAct_via_DoRothEA, ReMap]; PMID 29126285, 20478527, 27924024, 24234451
- KLK3 (kallikrein related peptidase 3): chromatin immunoprecipitation assay, inferred by curator [GTRD, IntAct_via_DoRothEA]; PMID 24234451, 20478527, 27924024, 21575865
- MMP2 (matrix metallopeptidase 2): chromatin immunoprecipitation assay, inferred by curator [GTRD, TRED]; PMID 27924024, 17202159
- MMP3 (matrix metallopeptidase 3): chromatin immunoprecipitation assay, electrophoretic mobility shift assay, inferred by curator [GTRD, HTRI, IntAct_via_DoRothEA, TRED]; PMID 20478527, 24234451, 8957070, 27924024, 17202159, 22900683
- MMP9 (matrix metallopeptidase 9): chromatin immunoprecipitation assay, inferred by curator [GTRD, IntAct_via_DoRothEA, ReMap, TRED]; PMID 29126285, 20478527, 24234451, 27924024, 17202159
- NDRG1 (N-myc downstream regulated 1): chromatin immunoprecipitation assay, inferred by curator [GTRD, IntAct_via_DoRothEA, ReMap]; PMID 29126285, 20478527, 27924024, 24234451
- NOS3 (nitric oxide synthase 3): chromatin immunoprecipitation assay, electrophoretic mobility shift assay, inferred by curator [GTRD, HTRI, ReMap, TRED]; PMID 29126285, 11013235, 27924024, 17202159, 22900683
- PIM1 (Pim-1 proto-oncogene, serine/threonine kinase): chromatin immunoprecipitation assay, inferred by curator [GTRD, ReMap, TRRUST]; PMID 27924024, 29087512, 29126285, 22140532
- PLA1A (phospholipase A1 member A): chromatin immunoprecipitation assay, inferred by curator [GTRD, IntAct_via_DoRothEA, ReMap]; PMID 24234451, 29126285, 27924024, 21575865
- PLAT (plasminogen activator, tissue type): chromatin immunoprecipitation assay, inferred by curator [GTRD, IntAct_via_DoRothEA, ReMap]; PMID 29126285, 20478527, 27924024, 24234451
- PLAU (plasminogen activator, urokinase): chromatin immunoprecipitation assay, inferred by curator [GTRD, IntAct_via_DoRothEA, ReMap]; PMID 29126285, 20478527, 27924024, 24234451
- POU4F1 (POU class 4 homeobox 1): chromatin immunoprecipitation assay, inferred by curator [GTRD, ReMap, TRED]; PMID 29126285, 27924024, 17202159
- SETDB1 (SET domain bifurcated histone lysine methyltransferase 1): chromatin immunoprecipitation assay, inferred by curator [GTRD, ReMap, TRED]; PMID 29126285, 27924024, 17202159
- SLC43A1 (solute carrier family 43 member 1): chromatin immunoprecipitation assay, inferred by curator [GTRD, IntAct_via_DoRothEA, ReMap]; PMID 29126285, 20478527, 27924024, 24234451
- SNCA (synuclein alpha): chromatin immunoprecipitation assay, inferred by curator [GTRD, IntAct_via_DoRothEA]; PMID 20478527, 27924024, 24234451
- SOCS2 (suppressor of cytokine signaling 2): chromatin immunoprecipitation assay, inferred by curator [GTRD, IntAct_via_DoRothEA, ReMap]; PMID 29126285, 20478527, 27924024, 24234451
- SOX4 (SRY-box transcription factor 4): inferred by curator [TRRUST]; PMID 29087512, 24435928
- SPP1 (secreted phosphoprotein 1): chromatin immunoprecipitation assay, inferred by curator [GTRD, ReMap, TRRUST]; PMID 29087512, 21669963, 29126285, 27924024
- TDRD1 (tudor domain containing 1): chromatin immunoprecipitation assay, inferred by curator [GTRD, ReMap, TRRUST]; PMID 29126285, 23319146, 27924024, 23555854, 29087512
- TFF3 (trefoil factor 3): chromatin immunoprecipitation assay, inferred by curator [GTRD, TRRUST]; PMID 29087512, 27924024, 21170267
- TGFBR2 (transforming growth factor beta receptor 2): chromatin immunoprecipitation assay, inferred by curator [GTRD, ReMap, TRED]; PMID 29126285, 27924024, 17202159
- TMPRSS2 (transmembrane serine protease 2): chromatin immunoprecipitation assay, inferred by curator [GTRD, IntAct_via_DoRothEA, TRRUST]; PMID 20478527, 24234451, 24418414, 27924024, 21575865, 29087512
- TNC (tenascin C): chromatin immunoprecipitation assay, inferred by curator [GTRD, ReMap, TRED]; PMID 29126285, 27924024, 17202159
- TNNC1 (troponin C1, slow skeletal and cardiac type): chromatin immunoprecipitation assay, inferred by curator [GTRD, ReMap, TRED]; PMID 29126285, 27924024, 17202159
- VIM (vimentin): chromatin immunoprecipitation assay, inferred by curator [GTRD, TRED, TRRUST]; PMID 17202159, 8895512, 29087512, 27924024
- VWF (von Willebrand factor): chromatin immunoprecipitation assay, inferred by curator [GTRD, ReMap, TRED, TRRUST]; PMID 29126285, 19359602, 22235125, 9444957, 27924024, 17202159 and 1 more
- WNT11 (Wnt family member 11): chromatin immunoprecipitation assay, inferred by curator [GTRD, ReMap, TRRUST]; PMID 29087512, 29126285, 27924024, 21242973
- ZBTB16 (zinc finger and BTB domain containing 16): chromatin immunoprecipitation assay, inferred by curator [GTRD, IntAct_via_DoRothEA, ReMap]; PMID 29126285, 20478527, 27924024, 24234451
- ZEB1 (zinc finger E-box binding homeobox 1): chromatin immunoprecipitation assay, inferred by curator [GTRD, ReMap, TRRUST]; PMID 21747944, 29087512, 29126285, 27924024
